NPM1
Homo sapiens, Harmonizome dataset Pathway Commons Protein-Protein Interactions

nucleophosmin (nucleolar phosphoprotein B23, numatrin). This gene encodes a phosphoprotein which moves between the nucleus and the cytoplasm. The gene product is thought to be involved in several processes including regulation of the ARF/p53 pathway. A number of genes are fusion partners have been characterized, in particular the anaplastic lymphoma kinase gene on chromosome 2. Mutations in this gene are associated with acute myeloid leukemia. More than a dozen pseudogenes of this gene have been identified. Alternative splicing results in multiple transcript variants.[provided by RefSeq, Nov 2009] (NCBI Entrez Gene Database, 4869)

Link: http://www.ncbi.nlm.nih.gov/gene/4869
Set type: interacting protein
Association: protein-protein associations from low-throughput or high-throughput protein-protein interaction data
Measurement: association by data aggregation

Genes (2570):
MED27, COG1, PIGK, SCP2, DDX27, PDPK1, HLA-B, CMSS1, RPL18, AK2, ANP32B, RAVER1, KRR1, RNF32-DT, TRANK1, NOC3L, S100A11, TRIM25, CALD1, SARS1, MOGS, PPFIA1, CLIC2, GPI, DHX36,
GAPDH, AURKB, STAT5B, ACTA2, SNRPA1, WWP1, PAK4, DSC2, DOK1, AURKA, U2AF2, ZNF668, GEMIN6, TBL2, TUBA1C, TRMT6, HAUS7, QPCT, DCAF1, NEK1, CCDC86, BRI3BP, ARHGAP17, PYGL, GRPEL1,
RCBTB1, MRPS23, ASAH1, PRDX4, SRSF4, RPS12, IQGAP1, HADHA, DENND3, ITGAV, HPRT1, STK3, RRP12, SEPTIN11, MED31, LPCAT2, BOP1, PDXK, ANXA1, CMAS, TUBGCP3, PAPOLA, RAB12, STAB1, SPTBN1,
KNL1, CBR1, RCC1, SOS1, MED6, BMI1, GRN, ALKBH7, KRT13, PEF1, SLC1A5, MICU1, KIF4A, MSH6, ARHGAP32, FTSJ3, POLR2A, NUP210, API5, ERH, LIN9, POTEKP, PHF5A, GGH, ITSN2,
DDX47, CANX, TRMT1L, CAPZA2, FBXO25, THOC2, RAB1A, CYP4Z2P, MYO6, EEF1A1, AP2M1, BRD4, GTPBP10, SNRNP40, MCCC2, FAM91A1, IGSF8, PNN, CLTC, RARA, PRKAB2, MINPP1, PSMC2, TRRAP, BAZ1A,
NIF3L1, SNRNP200, SGTA, RPS5, LYPLA2, RRP1, STRAP, CDC42, USP34, CBX3, EIF3G, RBM45, CCT2, LARP1, IRS4, BLVRB, ETF1, SLC25A5, POLR3D, DICER1, PRDX1, CDKN2A, TNPO2, PARD6B, PLCB2,
CAMK2D, MYBL1, FANCA, CPSF3, BCAP31, KRT16, POLR1A, CALU, MTA2, LEO1, MRM1, LAMB2, PPIA, CORO1B, FIG4, PTCD3, SNRPC, TSG101, PFKFB2, DHRS2, SPECC1, TANK, QARS, KRT4, RPS11,
CLTCL1, IQSEC1, FAM151B, HMGB2, EPPK1, TAF15, FCHO2, H2BC9, STBD1, C1QBP, DNM2, AP3S1, PIK3CA, RPL10, IGF2BP3, MTA3, SRPRB, ARPC2, POLR1F, TEX10, LRRC15, OAT, KHDRBS1, LGALS1, EEF1B2,
CENPE, PRXL2A, RPS19, PDCD6, NFKB1, PHB1, H2AC12, MRPS35, WDR77, SUMO1, HRNR, SNAP29, RTCB, ENAH, CFL1, BMP2K, SLC2A3, PLP2, EIF2S1, DPY30, POLD3, HNRNPA0, HSPA4, EHD4, AGL,
BAG4, H2AC21, LACTB, H2AZ1, ITGB4, PELO, POLR2G, TICAM2, SCRIB, HSPE1, PLOD3, PDCD10, MRPL43, NUP153, CLNS1A, RPS18, LIN54, RAB39A, CENPF, GNB2, TUFM, IMPG1, RRBP1, EWSR1, TBC1D15,
PUS1, UBTF, CCM2L, SUPT4H1, RELA, RPS27L, SMU1, DGKH, ENO2, CDK9, MAP3K5, CASP3, RAB7A, DDX39B, CAVIN2, ESD, KRT35, GZMM, LIN7A, SLTM, CST4, MED7, DIS3L2, ABCF3, DYRK2,
CDC37, MYL6B, SRP9, EEF1A1P5, PRDX3, KDR, MAPK8, SRSF1, PRKN, NUDT1, CDC20, SCAF8, MRPS28, PSMD4, TALDO1, KEAP1, TCOF1, ANAPC5, ACADM, KRT85, PDLIM7, CDC5L, ZC3H4, ACTR3, NUP205,
ABLIM3, FERMT3, NKTR, AFDN, TEFM, HSPA1L, PCGF6, MTFMT, TRPV4, ATR, EXOC2, TMPO, SHMT1, UPF1, ACTG2, STRN3, RBM19, MID1, PPP1CB, CLIC5, MAP1B, DCTN2, IWS1, ARPC1A, EIF3K,
SLC25A1, DLX4, MAPK1, MED4, ALDH1B1, FASTKD2, XPO1, H2AC14, MARK2, PSMD11, CC2D1A, GNL3, NDUFA2, ALDH9A1, SIRT1, RPL29, RPL32, SRRM2, SF3A1, PSMD6, PSMB3, TUT4, PIM1, VPS35, RPS28,
TMOD3, RPS3, PRPF39, RBM7, CPSF7, POLR2H, KBTBD6, ATP9A, C18orf32, PUF60, PTRH2, H3-3A, ST13, EPB41, SYNCRIP, MDM2, POLR1C, CSDE1, NUDCD1, YLPM1, ACOT8, SEC24B, DIMT1, WWP2, SPEN,
ZCCHC8, GNL2, RPL18A, PSMC6, TANC2, SAFB2, LGMN, UBXN1, CSNK2A1, PRKAB1, IDH1, H2BC3, VPS28, APOBEC3C, MTREX, ITGB1, HNRNPM, POLR2B, TBKBP1, SRSF7, EIF5AL1, RPS4X, SF3B3, MAT2A, SUPT16H,
CNOT1, GABARAP, SPIN3, SF3A2, TOX4, AZI2, MRPL19, YWHAE, EIF2S3, SART1, CCDC22, MRPL39, PRPF4, IPO7, MRE11, CPNE8, DNAAF4, ACIN1, SPECC1L, ZC3H11A, UTP14A, EEF1D, FEN1, ZC3HAV1L, RPL17,
WBP2, MEP1B, UBQLN1, DDX20, MDN1, ANXA4, KDM1A, VPS33A, SART3, CAVIN3, MCM5, SRSF2, RALY, NPM3, EHHADH, PSMA5, GNAI3, GALE, HERC5, YTHDF2, BRD2, H3C2, BIN1, EXOSC6, MED13,
ARHGDIB, TSC2, MSH2, RPS6KA3, PLS3, CSNK2B, GCN1, HNRNPK, DNAJB11, FBXO22, FNTA, ATG7, CUL2, DNALI1, GTPBP1, PSMC3, NCAPD2, H1-1, EPS15L1, UGDH, YTHDC2, SMARCA5, CBL, SAG, NCOR1,
RFC1, PPP1R12A, USP15, CTNNBL1, PMVK, PCBD1, U2AF1, RBM3, LDHB, MYL3, CHD1L, ELMO2, IQCB1, ZYX, KPNA1, SHC1, OPA1, HMGN5, PARP12, DDA1, ARF5, RPLP1, LYZ, RBM4B, PRKCA,
MED22, NCAPD3, PHKA2, GAK, DAP3, ATP5F1A, ETFA, PRKAA2, CUL9, NUF2, NOM1, UBAP2L, FERMT1, ITGA6, FER, CIZ1, DDX42, VPS51, CDKN2AIP, PI4KA, CELF1, ACTN2, KRT82, KANSL3, ARHGEF11,
NUMA1, WDR33, ANKRD26, H2BC26, PSMA3, TUBGCP2, PGAM4, MYBL2, TAF3, SLC16A1, RBBP6, CCDC158, KRT33B, EBNA1BP2, MACF1, KCNH2, RPL7, PCNA, TARDBP, ARMCX3, ZNF207, TGIF2LY, SUMO3, GOLGA3, PSMB2,
HNRNPC, IMP3, PFN2, KRT78, CDK2AP1, HNRNPA2B1, PHC2, MYL12A, SRSF10, SRPK1, PFKFB3, IQGAP3, SPIN1, U2SURP, CD81, KIF21A, TFAP2A, DHX30, H1-2, G3BP1, GRB7, ATP6V1G2, DOCK4, MAPK3, MRPS7,
CES2, MED15, TSR2, RBMXL2, TSR1, MARCKS, DGKG, ZNFX1, DIDO1, GALK1, WDFY3, PTBP1, RPL19, ARHGAP21, HEBP1, DSG1, NUP107, KCTD5, ADAR, SNRPG, NDUFS1, PDCD11, HAT1, RPL35, DMAP1,
DYNC1LI1, SLC2A1, CUL3, DNMT1, COPS4, ADNP, RPL26L1, RASSF1, NSUN5, SLC2A14, STK10, PLK1, HAND2, PES1, FLOT1, TUBB1, PRKAG1, GANAB, HIC2, MED8, IQGAP2, CUL1, GTF3C4, RPS6KA4, LGR4,
SUMO2, PARP1, DNAAF5, RPN2, NCCRP1, H2AC20, ERG, PRKCI, ZNF25, TGM3, RPL21, UQCRH, RARS1, RBM42, LARP4B, SGPL1, KLB, NBN, HADHB, RNPS1, PTGES3, GART, ALDOC, SERPINB3, PPM1D,
MRPL44, SNAPC4, GEMIN5, PFKP, KIF26A, ARHGEF12, CUL5, MRPL10, PAIP2, UNC45A, PRDX2, MED10, MRPL37, RXRB, HNRNPR, ACSL4, HSP90AB1, PSMA6, TMED10, PKM, ITGA4, TARS1, MED18, ELF4, MRPS16,
EIF4G2, LRP11, LSM3, RBM12B, TKT, PCBP2, RAI14, POLR2I, CARD10, ALDH3A2, FUBP3, GMDS, AKR1C1, USP36, HSBP1, RBM28, MAPRE1, ZBTB7C, CCAR1, MRPS31, ALDH2, COPS5, KRT80, ATP5PB, NAT8B,
SYNGR2, EIF5B, EIF3C, HP1BP3, RBM22, LMNB1, LRRC40, ATP2A2, HDAC6, H2BC14, SYNPO, ARL2, COG6, PPP2R2D, POLD1, SRSF5, EIF2AK4, TYMS, PTTG1IP, DHX57, MRPL54, RPS23, TRAPPC3, GNAI2, SLC7A1,
TJP1, APOB, CHAMP1, ANKFY1, FXR2, PLA2G4A, EIF4H, PKLR, IRGQ, RFC5, FGFBP1, BTAF1, HMGA1, SRSF9, DTYMK, SEC23A, TUBB3, CELF2, ATP5PD, PSPC1, EXOC4, FIS1, DKC1, RUVBL2, PTBP3,
VTN, GFAP, PABPN1, PRMT5, KHSRP, KCTD17, GTF3C3, SURF4, SNRPD2, SMC6, ACTR2, SYNE1, G3BP2, ARPC4, LBR, CENPA, LAS1L, TTN, MED16, G6PD, TIA1, MYO1C, SERPINB4, DNAJC13, H2BC1,
AP2A1, PPP2R5E, SF3B1, DHX8, NDC80, MAPKAPK2, SKIC8, MAGEE2, MRPS18C, PSMG2, MED9, KLHL12, KIF2C, RPL38, MARK4, LANCL1, ARID1A, POLR2F, ACTB, H2AJ, MPRIP, SEC61A1, RNMT, CTPS1, ZNF281,
STMN1, ACTN1, H3C15, DHX29, TRA2B, COL17A1, MED11, KRT31, SLC25A4, RBBP7, CDK1, S100A6, ATG16L1, DDX31, CSN2, ARR3, APP, LASP1, OLA1, USP24, LARS1, CNBP, RPL30, ANAPC7, SHROOM3,
SNW1, PCK2, APEX1, JAK1, CNN3, RECQL5, HSPA8, FAF1, TCP1, MYH1, ESYT2, MAP1LC3B, EGFR, DNAJC7, MYH2, PRPF8, PTPN11, TPX2, GPRC5A, BANK1, IRF7, COA6, IARS1, FTO, PITPNB,
MRPS2, MRPS11, ORC2, GPN1, DHX9, PABPC1, PUM1, MYO3B, MATR3, ATP6V1H, PPP1CC, LRWD1, NOC4L, TUBG1, SDCBP, SMARCC2, CSNK1A1L, HSPA1B, CSTF3, SMG1, XPO5, SNRNP70, VPS13D, MED20, EHD1,
MYO1F, SETX, PPP1R9B, STIP1, RBM4, CHERP, NOP53, PPA1, FN3K, CRYBG1, RPL15, PADI4, H2AC4, STK33, ELAVL1, PIK3C2A, PAWR, MRPL49, RRP1B, EP400, HIVEP2, NCAPH, MCM2, SERPINB13, NAA38,
DARS2, UBL5, ACTL6A, PKP3, RYK, ATP5F1B, MYL4, BZW2, ANAPC2, NAPG, SLC3A2, RPS6, ACO2, KRT24, ACOT9, STOML2, UBA52, POLR2L, DEK, CDKN1A, DTD1, AMPD1, TMC1, CCT8, ARHGEF6,
RPS15, GET3, LIG3, FLCN, DDX46, KRT1, TFRC, IDI1, TOP2A, PHACTR4, VPS33B, POLR2C, VAV2, MRPL9, SERPINB2, MTIF2, UBE2NL, E2F5, RARS2, HDAC5, ITGA2, MYLK2, MED28, RFC2, C19orf53,
ARPC5, RPS6KA1, DDB1, SND1, PAK1IP1, ATP5MG, COPG2, TRIM11, ICAM1, SPTAN1, IPO9, IRS1, CBX8, CKB, KIDINS220, EPHB3, HEBP2, DPF2, TRA2A, ZC3HAV1, RPL14, SNRNP27, TRAP1, CDC73, EPCAM,
KRT6A, MYCBP2, AHNAK, ANPEP, ACTN3, AHCY, EXOSC4, IMPDH2, SAMHD1, THBS1, KRT73, RNH1, SLAIN2, PPP2R1A, ARF1, PRPF6, SPAG9, VIM, HEATR1, LUC7L2, LSM7, STK4, BROX, MARS1, CDC14A,
ZNF512B, DARS1, PDX1, MCM7, NAT10, CSNK2A2, NIPSNAP1, WRNIP1, HSPA9, VAMP8, BARD1, CNOT3, AP2A2, PABPC4, GNB4, ATIC, PCMT1, GLA, NOP10, MOB1B, DDRGK1, SOCS5, ANXA6, FLNA, GSK3B,
CPA1, MRPS6, PGAM1, EXOC5, AGO1, YAE1, HSP90B1, FOXK2, KCTD12, MRPS30, ME2, LYAR, SRSF3, RB1, PLCD3, MRPL12, IGHG2, ARFIP1, CNDP2, TECR, MED24, VAV3, WDR11, NAA10, C8orf33,
CTNND1, SMC4, DMD, TOMM34, UBL4A, CLASP1, SSRP1, FNTB, PYGB, SF3A3, MCAM, RPS24, EIF3I, PTPN14, SUGT1, PSMD13, CDK7, GSTP1, SMARCC1, NAP1L4, EEF1A2, NIPBL, NCBP1, NASP, AZGP1,
MC4R, H1-6, MED13L, PKN1, CHAF1A, EIF4B, RRAS, HNRNPA3, SRPK3, MYL6, STK38, TCEAL1, SFPQ, PRKDC, TRMT61A, GLRX3, ANP32A, B2M, OBSL1, NUP62, YARS1, RPL7A, SERBP1, OGA, PDCD5,
CCDC88C, ATP5F1D, PYCR3, PLOD1, NUCLEOLIN, KRT19, KRT77, RAB11A, BEND5, PPP3CA, EPB41L1, MED21, RPS21, XRCC5, HTATSF1, MAD1L1, NUP50, GPA33, AKAP1, STOM, PURA, OSBP, RPLP2, PELP1, USP10,
MRPL52, RGS3, HDAC2, EXOC7, ALYREF, KIF11, STXBP3, SHMT2, LRBA, LRRC47, CCT4, PRKCB, H2BC12, FLOT2, HABP4, GP1BB, WDR18, DNAJC10, SIPA1, H2BC13, NCAPG, RPS7, DDX21, PRKCZ, NEK9,
KPNB1, ECH1, DNM1, PTCH2, TMX1, RAP2B, ARRB2, ATP5F1C, RFC4, BCL2L2-PABPN1, POLR1G, COPZ1, HSPA4L, RPL5, NPEPPS, RACGAP1, CPAP, ORC3, ST13P4, ACTN4, TOP1, TBK1, NME2, GSTM3, TFDP2,
EIF3F, THOC6, PRRC2C, NOA1, HBS1L, COPS6, GARS1, TIMM50, PRKCSH, S100A9, VCL, FAR1, SMARCA4, DDX24, KIF5B, TPT1, PLK3, PNO1, RFX5, DAXX, PWP1, SMC1A, ATG3, RBMX, DOCK7,
CD9, LRRC1, ARPC5L, RAB15, RPL24, HNRNPUL2, NSMAF, BCKDHA, NUP214, CHD4, EPB41L2, DDX1, CSNK1A1, GOLGA4, POFUT2, PIK3R1, ARG1, NRF1, RBM26, UBE2S, SLC25A3, POLR2J, BUB1B, NOLC1, FANCI,
FLNB, DCD, CACYBP, CDK3, CHD8, ELMO1, TMED2, HNRNPAB, GM2A, NDUFS3, APOBEC3B, TP53BP1, H2BC5, KRT14, BAG6, MAP2K4, SNX12, SRRM1, SNX2, LIMA1, FBXO6, DSTN, RPL23, POLR3E, SF3B4,
AUH, PRKACA, COPB2, ACSS2, VAC14, RBM12, PDAP1, UTP18, CAPN1, HTRA1, APRT, PHB2, GPS2, H2AC13, AGR2, ZNF20, SLC4A2, HCFC1, SNRPA, PSMD12, SNAP23, DDX19B, PLCG1, RBM39, ATXN2L,
SEC24C, CAPZB, UMPS, H2AC6, SIAH1, RPS13, YWHAQ, MAP3K14, ANKRD18A, TTLL12, ZC3HC1, RPL3, ACSM3, IGKV1-5, THEM6, MRPL18, PLCB3, KIF3A, RPP38, ELP1, ZC3H15, GMPPA, PAN2, CDT1, ASF1A,
KNTC1, FNIP1, DOT1L, NF1, F7, CNOT12, ACTBL2, VCP, SMARCE1, H2BC15, NSUN2, PRP4K, DSC1, ITK, PRPH, COPE, NCOA7, LRP1B, SRPRA, PRKAR1A, DDX3Y, NKRF, SCYL2, YY1, FARSB,
PSTPIP2, NUP155, RPS2, PSMC5, EIF3H, VDAC1, PSMC4, TAOK2, KDM3A, CD63, XRN2, HACD3, FGD6, TKFC, STAT1, TMA7, P4HB, PSMA4, DZIP1, ERAL1, IGF2BP1, RBL2, MNDA, HDAC1, IPO5,
MIDEAS, TUBB2A, HOXA7, H1-10, MTHFD1, RIF1, RAP2C, DYNC1H1, RPS6KA6, DECR1, TFG, RAD50, NBR1, HELLS, CPSF1, SOCS1, SMCHD1, PPT1, EEF2, VAPA, CDK5, ARGLU1, COBLL1, TNIK, MCM3,
AHCTF1, ESF1, TRUB1, IPO4, ARHGEF1, CFL2, SIK2, AGBL1, MAPK8IP3, MRPL17, NAP1L1, EPN1, IFI16, RFC3, RASSF5, SYK, ATAD3A, PRDX5, PPIH, SMC2, HSPA6, POF1B, UBR4, TRIM41, IGHM,
SMN2, EIF5A, GZF1, NUSAP1, MRPS34, NFIL3, AKT1, AAK1, APLP1, CKAP4, H2BC17, PRKAR2A, IGF2R, ALB, VPS45, TEX15, MYC, EIF2AK2, PARK7, PCBP1, STAG2, MRPL13, TMEM109, CD44, DNAJA2,
RPL13AP3, EPB41L5, POTEE, HSPA7, DBN1, PCGF5, ANXA2, MARK1, UBQLN2, RACK1, PLIN3, FANCD2, FAU, WDR36, FLNC, EXOSC1, ATP6V1B2, EIF3E, DCUN1D1, COPS3, PML, MOV10, EXOSC9, MAP3K7, AKAP8,
ARCN1, SLK, SNRPE, KRT17, ROCK1, PSMD1, DAPK3, FKBP4, GVINP1, STARD10, CASKIN1, RPAP2, EIF3CL, STX4, SMARCAD1, SURF6, KTN1, ACOT13, CKAP5, PDIA3, MYO1E, EPS8L2, NRG1, PICALM, PPP6R3,
POLR2K, KIF20B, RPS20, MRPS18B, TOMM70, CBR3, OTUB1, EZR, ILF3, DSG4, CAPG, COPB1, IMMT, DHX15, MTPN, LUZP1, COPS8, PDIA6, H2BC18, RPL22, CSE1L, TTBK2, CDK4, ESR1, RPL27A,
ACY1, RPL23A, RANBP2, CALR, ARHGAP1, CBLB, YES1, ESCO2, AGO2, SMYD3, MRTO4, MX1, GLYR1, PGAM5, MARK3, DDX54, MED12, HSP90AB2P, GOLGB1, PSMD9, H1-0, HK2, H2BC12L, HDAC3, MRPL24,
RANGAP1, MYH13, HSPG2, USP9X, SERPINB12, AIMP1, NDUFV2, HERC2, GH1, SETD2, PARVB, PAPOLG, FAM120A, KRT74, SRP68, BUD31, TMLHE, GOT1, VSNL1, STAU1, ATAD3B, SDC3, DNAH2, RAB10, LRP4,
EXOSC5, QKI, H4C6, SSBP1, KYNU, MAP1LC3A, FHOD1, EXOSC2, LIN52, COPS7B, SERPINB1, GDI1, HLTF, RPL26, CNOT10, RO60, MAP1A, CORO1C, UBA5, RAD18, PDHB, RPL13, KRT8, MTDH, EXOSC3,
UBASH3A, RAC2, ZBTB9, RBM14, RAB14, RPL11, PAICS, SDHB, FKBP8, COMT, MAP2K7, GSN, HUWE1, HIP1, OSBPL1A, RSL1D1, LSM6, MRPL53, MED26, RPS16, NUP98, MRPS22, JAK3, SRI, H2BC21,
VAPB, SLC25A6, GOLGA7, SIK3, SMARCB1, TUBB, PINX1, DDX5, KRT6B, BSN, TRIM29, BABAM2, GNB1, CCT5, RPL10A, SMC3, THRAP3, NUDT21, AHSA1, HMGA2, COPS7A, MED12L, LMO7, SEC24A, ERCC6L,
AIFM1, KRT18, SAFB, ITGB5, TXN, TUBA3C, GUCY2F, AFF1, ASNS, WDR45B, ACAA1, HBG1, NIBAN1, PLEC, LETM2, SEC22B, USP7, TPM4, RPL10L, CAPZA1, DDX17, TPM3, RPL36, CSTA, WDR1,
RAB6A, STRBP, PRPF3, UBR1, HNRNPUL1, ZKSCAN7, PGGT1B, LUZP2, VPS26A, DHX16, TFDP1, DDR1, PARVA, TWF1, SH3GL3, NOP2, STAT3, LAP3, CLINT1, INTS6, DDX41, SMARCD1, DAB2, SEC61B, PLA1A,
PSMA2, LIN37, GABARAPL1, PLCG2, ACTC1, ZNF638, SRSF6, YWHAG, TTC27, TMED1, ARRB1, TRIM45, CIRBP, CHD9, RPL7L1, STK24, EIF4G3, SMURF2, KANK2, RPL36A, PCNT, DLD, HNRNPH1, PRDX6, TOP2B,
DIAPH1, CBX4, SNRPB, GULP1, GPN3, TENM3, SRSF11, HNRNPH2, TUBB6, FLII, IDS, NIPSNAP2, PAK5, VPS36, CAMKK2, TUBA1B, GSK3A, UBB, GTPBP4, RNF130, COL8A1, ATP5PO, ITGA3, SQSTM1, GSTM1,
GYG1, DNAJB1, SVIL, GADD45A, TUBB4B, SOX15, PPP2R2B, PRKCD, DYNLL1, ZCCHC10, CHEK1, UBN1, ARPC3, MYL12B, MYH14, PRPF38B, MAMDC2, NFKB2, ABCE1, FXR1, EEF1E1, SEC31A, MRPL58, TFAM, ILK,
SAMM50, SAR1A, GMPS, CD4, NQO2, CPNE1, TBC1D2B, PTK2B, SNRPD1, SRM, NUP88, KCTD3, KCNAB1, RBM15, RPTN, NSFL1C, RUVBL1, CDK13, RBBP5, DOK7, DDX18, FN1, SKIC3, NHP2, ACLY,
RECQL, ITCH, GSDME, CDC16, EEA1, CDCP1, PDE4D, H2AX, PCGF1, MVP, PRH2, DUT, SMAP2, ARFGEF2, AP2B1, GLUD1, LTN1, SHOC2, MYH9, RPA2, GOLGA2, UBE2L3, NECAP2, PROS1, ATG4B,
CHCHD4, INTS8, FUS, H3-4, BANP, RPL36AL, DDX19A, NOP14, KRT7, SRP14, TPM1, DNM1L, CAMK1D, SEPTIN9, RPS15A, MRPL11, MYO1A, SIRT7, MLEC, EPAS1, FOXK1, HSPA12A, TRIP13, CALCOCO2, RPL31,
DCAF6, TTC39B, LTV1, STK38L, CTSA, PPID, SMAD6, ELF2, DNAJA1, UNC80, CWC15, AP2S1, ACTA1, MED23, XPNPEP3, EIF2B4, BAG2, MTHFD1L, LLGL1, NELFB, AP1B1, HSPA5, PCGF2, HNRNPU, COG4,
ERLIN1, ALDOA, PRPF19, PUM3, H2AC1, MRPL38, RHOB, NADSYN1, CSTB, HSP90AA2P, SCIN, RPS25, ANKHD1, GNAS, PSMB1, CCNT1, HMGB1, POLR2E, PSMB6, HSPH1, MMP2, GEMIN4, MED19, CTSD, EIF3L,
ABCC1, MROH1, XPOT, LIMS1, MCCC1, INPP4B, BRCA1, LDHA, YEATS4, DGKZ, YWHAH, MED29, PDCD6IP, SNRPD3, GNB1L, CEP152, STON2, MED25, RPL37A, SLC25A11, POLR1B, MME, ILF2, KRT71, EHMT1,
BCAS2, ITGA5, PPM1A, S100A7, ARSB, IGF2BP2, TRIM21, PDHA1, SWAP70, LCP1, COPS2, MRPS27, SERPINB6, DAZAP1, CLTA, WDR5, ARNT, TAB2, ABLIM1, DDOST, RDX, BUD23, EMG1, EDC4, CPSF4,
PLS1, GPC4, UFL1, UPF2, RPL35A, SIN3A, CDK8, PPP1R10, RBM10, FERMT2, CBS, RPL13A, MED1, PPP1CA, NCOA6, TP53, TNK2, NONO, RNF17, PDIA4, ESYT1, VDAC2, EMD, BUB3, HNRNPF,
YBEY, BCLAF1, MKI67, TFB2M, KARS1, GABARAPL2, CRKL, WDR26, CCT7, RBM17, TMED7, EIF4G1, LONP1, VCAM1, NOP16, PSMD2, BPNT1, MSI2, H2BC11, POLDIP3, TCERG1, CLTB, KRT5, MRPS9, UTRN,
POTEF, CDK5RAP3, FANCC, PRKAG2, AFG2A, MDH2, CYFIP1, KLC4, MYOCD, VDAC3, MCM4, RAB5C, CHCHD1, PAFAH1B3, CHCHD6, HNRNPH3, MOB1A, H2BC7, CDK6, SUB1, UBC, RAE1, GSTK1, PTMA, SLC25A13,
HIRA, DDX3X, WDR62, DNAH3, PCM1, YBX1, CBX2, NDUFA9, BRD7, PCGF3, FBL, PCBP3, WDR48, SENP3, CDK19, ERLIN2, KRT27, AGRN, PSMB5, PPIG, ACTR1A, CDSN, EIF4A1, MED14, CDK2,
TLN2, RBBP4, RPF2, MAP7D1, MACROD1, LAD1, DYNC2H1, KPNA2, GMFB, BRIX1, RPL28, KRT6C, TF, RANBP1, PKN2, PPP3CB, PTBP2, LGALS3BP, KRT2, USP39, DLAT, MCM6, PTPRK, PSMG1, RPS17,
IRF1, RFX1, NUP93, NELFE, ACAT1, PSMC1, MYO15B, H1-3, CALML5, NUAK1, POLR1E, PRPS2, NDUFA5, TUBA4A, ZNF717, MRPL50, TLN1, RPA3, EIF3A, CAT, ABCD3, GNB3, MRPS26, RAB11B, EIF4A3,
HBA2, PGM2, SPR, TRAF6, RAP1B, ZW10, EPHA1, KRT75, ECPAS, H2AZ2, YTHDF3, CHMP2A, TAGLN2, COASY, ASPH, DAGLB, DDX52, EFHD2, COPG1, FLG2, GTF3C1, ATP1A2, RANBP6, DDX50, CAVIN1,
DCPH1, ABAT, LCK, SDHA, MET, DDX56, MAP7, HSDL2, INTS3, RPS10, EIF3B, PFKL, KRI1, HNRNPCL1, TRMT112, DST, TNRC6B, COPRS, KANSL1, FLG, HSPB1, USP42, AP3D1, NOS2, RRS1,
PSME3, EIF3M, ZCCHC3, ANK2, SCAP, YWHAB, HDLBP, MRPL48, YARS2, FKBP14, RPS14, STXBP5, GRSF1, ITPK1, NACC1, CACNA1S, CD59, PRMT1, RING1, PCCB, EPB41L3, NOL8, PIAS1, DRG1, BACH2,
ZRANB2, TAB1, PC, JUP, MCC, CNN2, RCC2, GAR1, SLC1A3, MYLK, MPP2, RPGR, RPS6KB2, CAD, MYH11, PPAN, EIF4A2, CSTF2, ARHGAP9, ZNF326, HSD17B10, CYCS, DGAT2L7P, HNRNPD, CPSF6,
RPS29, DDX23, RSU1, RAN, GATAD2A, CS, ENO1, PKP1, DYNC1LI2, LRRFIP2, MAP1S, ZFP91, FKBP1A, KYAT3, TK1, TTC9C, DDX39A, RAB5B, DFFA, ACACA, RPL34, RPLP0, TPI1, APOD, PCCA,
TAF5L, ACOX1, DLST, ETV6, CDC27, ERCC1, PRMT2, ARF6, UBA1, ADD1, GEMIN2, SET, JAK2, MGME1, KRT10, SUPT5H, UBE2M, HNRNPL, RPN1, ALDH18A1, MVB12A, ARHGEF2, OXSR1, CALM1, MED17,
RTCA, CCT6A, GPC6, NCOA5, RAB3GAP2, CAPRIN1, HLF, TNK1, TRIM28, ZNF510, RAD17, ANXA11, GTF3C2, AGO3, GID8, UTP3, HBZ, PA2G4, CARM1, RBM27, TIMM44, LYPLA1, PAFAH1B2, RPL6, PGAM2,
IKBKE, TNPO1, TUBA1A, VASP, ATP1B3, CHCHD3, MYO18A, SFN, PSMA7, SRRT, EPS15, GNE, DEPDC7, CCNC, COLGALT1, NUP188, CAND1, PIK3R2, RTRAF, H2AC25, CTNNA1, CPT1A, EIF5, BID, LENG9,
DSP, H2AC7, MEX3C, RNF2, NTPCR, SEPTIN7, KRT9, RPSA, SERPINH1, RCN2, HDHD5, SSUH2, HSD17B4, RBM15B, RBM34, THAP1, SSB, PPM1G, PYCR2, PRKAA1, VSIG8, NIBAN2, KRT3, DOCK5, MELK,
BZW1, RPL4, NXF1, USP11, SEPTIN2, H1-4, MAP3K11, SF3B2, WASHC4, RNF213, LARP4, RAB33B, WEE1, PACS1, ATP1A1, SRP72, FDFT1, COPA, PRCC, POLR2D, SNU13, UBR5, PFDN2, ACTG1, SLIRP,
C11orf58, RAB11FIP5, TUBB4A, RPS26, DDX6, CHCHD2, NACA, NCKAP1, LGALS7B, YBX3, PABPC3, LIMCH1, SREK1, PDLIM5, GYS1, JUNB, XRCC6, PPM1B, PGK1, ECT2, ELL2, HIP1R, EIF3D, MAPK14, SRPX,
EIF4EBP3, EPDR1, ZFR, CTTN, HLA-A, NUDT16L1, PPL, NOP58, BYSL, PHGDH, UBE2N, YWHAZ, SYMPK, SAR1B, MYBBP1A, UACA, ANLN, LRPPRC, SFI1, MRPS14, FSCN1, CHLSN, GDI2, BUB1, SEH1L,
MCF2L, CUL4A, PPP2CA, ANXA7, LRRK2, SNRPF, LRRC59, FMNL1, E2F4, TMED9, CCNB1, EXOSC10, TPR, ULK3, MYCBP, FUBP1, DOCK8, FYCO1, NIP7, PPIL4, TBL1XR1, TP53I3, SNRPB2, SF3B5, MYH7,
CPSF2, H1-5, LMNA, KRT76, UCHL5, HNRNPA1, HNRNPA1L2, NSDHL, EIF5A2, CHTOP, MUC13, PSIP1, RAC1, GSTO1, IDH2, CAMK2G, SPINDOC, CEP250, RPL27, TIAL1, F8, MTAP, CYP2C8, RAB35, PLRG1,
ACAD9, ARAP1, RPL12, HJURP, KRAS, USP19, CAP1, INA, MAP4, S100A8, MPP1, LGALS4, TGM2, RPL8, KCTD2, HSPD1, XPO7, ARHGEF10L, ARHGAP5, TSLIG3B, SEC23B, HPCAL1, RPS3A, FASN, H2AC19,
PTER, PSMB4, DYNC1I2, GLO1, NOP9, SF1, ABCF1, CTCF, PIP, LSM12, MYO1B, NHERF1, ATG4A, S100A10, HEMGN, CDC23, CLIC1, TMEM160, BRD8, RANBP9, EEF1G, CTSH, GTF3C5, PFKM, AKAP11,
HYOU1, S100A2, PPIB, INSL6, CCT3, AIMP2, SSR4, USO1, RPS9, TRIP12, PLEK2, NME1, PNPLA6, RPS8, TAF1, LUC7L3, DES, EP300, ALK, KRT15, MSN, MRPL46, PNP, POLDIP2, TNFAIP2,
HIF1A, CHUK, NSF, GRB2, LAMP1, NEXN, NUDC, ANAPC1, MAP3K1, DIS3, GLMN, COXFA4, LAMP2, AFF4, INTS1, SRPK2, TPM2, RPS27, RPA1, PIP4K2C, TGM1, NAA15, PEBP1, AGFG1, SRP54,
PSMD3, DGKE, HNRNPDL, MYH10, AAMP, EIF2D, MYH3, NOP56, NARS1, BOLA2, POP1, S100A16, NEDD4, PTGES2, TUBGCP4, PFN1, EFTUD2, BUD13, GTF2I, TSLIG3A, UBE2O, EPRS1, UNC5C, SACK1H, ITPR3,
AARS1, LSM2, CNGA3, ROCK2, KPNA3, AP3B2, USF2, BASP1, GRWD1, NAPA, SP100, MED30, APOE, FMR1, EIF6, HSP90AA1, TUBA8, MRPL28, MIF, RCOR1
